Organism: Homo sapiens
Source: DSigDB
Evidence: PubChem bioassay activity

Targets (1):
- EHMT2 (euchromatic histone lysine methyltransferase 2): Potency 39.8107 uM

Compound: Betaine hydrochloride
